Organism: Homo sapiens
Source: Harmonizome dataset KEGG Pathways
Set type: pathway
Association: protein-pathway associations from curated pathways
Measurement: association by literature curation

Genes (41):
- ALAD (aminolevulinate dehydratase)
- ALAS1 (5'-aminolevulinate synthase 1)
- ALAS2 (5'-aminolevulinate synthase 2)
- BLVRA (biliverdin reductase A)
- BLVRB (biliverdin reductase B)
- COX10 (cytochrome c oxidase assembly factor heme A:farnesyltransferase COX10)
- COX15 (cytochrome c oxidase assembly factor COX15)
- CP (ceruloplasmin)
- CPOX (coproporphyrinogen oxidase)
- EARS2 (glutamyl-tRNA synthetase 2, mitochondrial)
- EPRS1 (glutamyl-prolyl-tRNA synthetase 1)
- FECH (ferrochelatase)
- FTH1 (ferritin heavy chain 1)
- FTMT (ferritin mitochondrial)
- GUSB (glucuronidase beta)
- HCCS (holocytochrome c synthase)
- HMBS (hydroxymethylbilane synthase)
- HMOX1 (heme oxygenase 1)
- HMOX2 (heme oxygenase 2)
- MMAB (metabolism of cobalamin associated B)
- PPOX (protoporphyrinogen oxidase)
- UGT1A1 (UDP glucuronosyltransferase family 1 member A1)
- UGT1A10 (UDP glucuronosyltransferase family 1 member A10)
- UGT1A3 (UDP glucuronosyltransferase family 1 member A3)
- UGT1A4 (UDP glucuronosyltransferase family 1 member A4)
- UGT1A5 (UDP glucuronosyltransferase family 1 member A5)
- UGT1A6 (UDP glucuronosyltransferase family 1 member A6)
- UGT1A7 (UDP glucuronosyltransferase family 1 member A7)
- UGT1A8 (UDP glucuronosyltransferase family 1 member A8)
- UGT1A9 (UDP glucuronosyltransferase family 1 member A9)
- UGT2A1 (UDP glucuronosyltransferase family 2 member A1 complex locus)
- UGT2A3 (UDP glucuronosyltransferase family 2 member A3)
- UGT2B10 (UDP glucuronosyltransferase family 2 member B10)
- UGT2B11 (UDP glucuronosyltransferase family 2 member B11)
- UGT2B15 (UDP glucuronosyltransferase family 2 member B15)
- UGT2B17 (UDP glucuronosyltransferase family 2 member B17)
- UGT2B28 (UDP glucuronosyltransferase family 2 member B28)
- UGT2B4 (UDP glucuronosyltransferase family 2 member B4)
- UGT2B7 (UDP glucuronosyltransferase family 2 member B7)
- UROD (uroporphyrinogen decarboxylase)
- UROS (uroporphyrinogen III synthase)

Set: porphyrin and chlorophyll metabolism
Link: http://www.genome.jp/kegg/pathway/hsa/hsa00860.html
